PMC5940789 F6
Homo sapiens, Enrichr library PFOCR Pathways 2023

Study: PMC5940789
Set type: genes read from a pathway figure of a published paper
Resource: https://pfocr.wikipathways.org/

Genes (14):
HSD3B2, TRP73, CASP6, SMAD2, ORC2, GABBR2, SKP2, PRKAB2, TP73, CASP7, MYLK, MMP2, HSD3B1, CYP1B1
